Organism: Homo sapiens
Source: Enrichr library Rare Diseases AutoRIF Gene Lists
Set type: genes associated with a disease
Resource: https://amp.pharm.mssm.edu/geneshot/

Genes (29):
ESR1 CXCR2 GDF6 BCL6 HCCS SHH RYBP RING1 OTC OTX2 BMP4 CXCR1 BCOR PCGF1 INHBA SMOC1 PAX6 PRC1 SKP1 VSX2 STRA6 RAX SIX6 HDAC1 RNF2
BCORL1 PITX2 SOX2 FOXH1

Set: Oculofaciocardiodental syndrome
